Organism: Homo sapiens
Source: Rat Genome Database disease ontology annotations
Evidence codes: IDA direct assay; IEP expression pattern; IMP mutant phenotype; ISO sequence orthology

Genes annotated directly (33):
- NF2 (NF2, moesin-ezrin-radixin like (MERLIN) tumor suppressor): IMP PMID:26443326
- COL10A1 (collagen type X alpha 1 chain): ameliorates, IMP PMID:33324550
- SOX30 (SRY-box transcription factor 30): ameliorates, ISO PMID:29739711
- CA12 (carbonic anhydrase 12): ameliorates, IMP PMID:29786141
- CHD4 (chromodomain helicase DNA binding protein 4): ameliorates, IMP PMID:28486105
- MAP3K1 (mitogen-activated protein kinase kinase kinase 1): ameliorates, ISO PMID:16568086
- ADAM28 (ADAM metallopeptidase domain 28): ameliorates, IDA PMID:26800504; IMP PMID:22636800
- RICTOR (RPTOR independent companion of MTOR complex 2): IMP PMID:20978191; ISO PMID:29809146
- CXCR4 (C-X-C motif chemokine receptor 4): ameliorates, IEP PMID:16000558; IMP PMID:31938138; ISO PMID:18071913; 1 more
- TES (testin LIM domain protein): ameliorates, IDA PMID:22957844; IDA PMID:30728082
- PAGR1 (PAXIP1 associated glutamate rich protein 1): IMP PMID:33833989
- IQSEC1 (IQ motif and Sec7 domain ArfGEF 1): IMP PMID:18084281
- PTPRB (protein tyrosine phosphatase receptor type B): treatment, ISO PMID:23899555
- FASN (fatty acid synthase): IEP PMID:20604875
- ARHGAP5 (Rho GTPase activating protein 5): ISO PMID:20860838
- SF3B4 (splicing factor 3b subunit 4): IMP PMID:30391496
- ITGAV (integrin subunit alpha V): treatment, IMP PMID:20841470
- HILPDA (hypoxia inducible lipid droplet associated): IMP PMID:31142329
- DDR1 (discoidin domain receptor tyrosine kinase 1): ISO PMID:29483153
- FOSL2 (FOS like 2, AP-1 transcription factor subunit): IMP PMID:30326930
- AZGP1 (alpha-2-glycoprotein 1, zinc-binding): ameliorates, IDA PMID:26902423; IDA PMID:27993894
- RPTOR (regulatory associated protein of MTOR complex 1): ISO PMID:29809146
- MAP3K8 (mitogen-activated protein kinase kinase kinase 8): ameliorates, IMP PMID:23982215
- MIR744 (microRNA 744): treatment, IMP PMID:25961434
- NTRK3 (neurotrophic receptor tyrosine kinase 3): ameliorates, ISO PMID:20802235
- SRC (SRC proto-oncogene, non-receptor tyrosine kinase): ameliorates, IMP PMID:27078847 | treatment, IMP PMID:15753384
- CBLB (Cbl proto-oncogene B): severity, IDA PMID:28334634
- MIR423 (microRNA 423): IMP PMID:30326930
- MIR494 (microRNA 494): ameliorates, IDA PMID:28055013; IMP PMID:25820676
- CTTN (cortactin): ameliorates, IMP PMID:24549769
- CCNG1 (cyclin G1): ISO PMID:30565428
- ARID2 (AT-rich interaction domain 2): exacerbates, IMP PMID:32071245
- DDR2 (discoidin domain receptor tyrosine kinase 2): exacerbates, IDA PMID:24556606

Disease: lung metastasis
This disease involves transfer of a neoplasm from its primary site to the lung. Because a lung metastasis develops from some underlying cancer elsewhere in the body, it is called a secondary malignancy.
Identifier: DOID:9009121
Synonyms: lung metastases; metastatic lung disease
Parent terms: is a lung cancer; is a Neoplasm Metastasis
